Organism: Macaca mulatta
Source: Gene Ontology annotations
Aspect: molecular function
Evidence codes: IEA electronic annotation

Genes annotated directly (1):
- SELENBP1 (selenium binding protein 1): enables, IEA

GO term: methanethiol oxidase activity
Catalysis of the reaction: methanethiol + O2 + H2O = hydrogen sulfide + formaldehyde + H2O2 + H+.
Identifier: GO:0018549
Parent terms: is a oxidoreductase activity, acting on a sulfur group of donors, oxygen as acceptor
